Organism: Homo sapiens
Source: Harmonizome dataset DISEASES Curated Gene-Disease Association Evidence Scores 2025
Set type: disease
Association: gene-disease associations by integrating evidence from manual literature curation
Measurement: association by literature curation

Genes (51):
RNASET2, MLC1, NOTCH3, ABCD1, CSF1R, HEPACAM, EIF2B5, EIF2B4, PLEKHG2, FA2H, ATP11A, DEGS1, VPS11, TUBB4A, EIF2B2, EIF2B3, RARS1, HIKESHI, EPRS1, CLDN11, ACER3, CNP, TMEM106B, AIMP1, AIMP2,
PYCR2, EIF2B1, GFAP, ASPA, ARSB, ACBD5, PSAP, FBP2, POLR3K, POLR3A, POLR3B, GJC2, HSPD1, NKX6-2, LMNB1, UFM1, ARSA, TMEM63A, PLP1, SLC35B2, SUMF1, POLR1C, POLR1A, GALC, RNF220,
TMEM163

Set: Leukodystrophy
A cerebral degeneration characterized by dysfunction of the white matter of the brain. (Human Disease Ontology, DOID_10579)
